Organism: Homo sapiens
Source: miEAA, GO Annotations indirect mature

microRNAs (90):
- hsa-let-7b-5p
- hsa-miR-1-3p
- hsa-miR-122-3p
- hsa-miR-1262
- hsa-miR-1272
- hsa-miR-1273h-5p
- hsa-miR-155-5p
- hsa-miR-1827
- hsa-miR-18a-3p
- hsa-miR-1913
- hsa-miR-193b-3p
- hsa-miR-217-5p
- hsa-miR-218-5p
- hsa-miR-23b-3p
- hsa-miR-25-3p
- hsa-miR-26b-5p
- hsa-miR-30b-3p
- hsa-miR-30c-1-3p
- hsa-miR-30c-2-3p
- hsa-miR-31-5p
- hsa-miR-3122
- hsa-miR-3159
- hsa-miR-3189-5p
- hsa-miR-3192-5p
- hsa-miR-32-5p
- hsa-miR-324-3p
- hsa-miR-331-3p
- hsa-miR-363-3p
- hsa-miR-3664-5p
- hsa-miR-367-3p
- hsa-miR-3675-3p
- hsa-miR-3689a-3p
- hsa-miR-3689b-3p
- hsa-miR-3689c
- hsa-miR-374b-5p
- hsa-miR-3913-5p
- hsa-miR-4293
- hsa-miR-4325
- hsa-miR-4418
- hsa-miR-448
- hsa-miR-450a-1-3p
- hsa-miR-4522
- hsa-miR-4524a-3p
- hsa-miR-4686
- hsa-miR-4701-3p
- hsa-miR-4709-3p
- hsa-miR-4722-5p
- hsa-miR-4742-3p
- hsa-miR-4758-3p
- hsa-miR-4793-3p
- hsa-miR-484
- hsa-miR-5002-5p
- hsa-miR-508-5p
- hsa-miR-509-3-5p
- hsa-miR-509-5p
- hsa-miR-520f-5p
- hsa-miR-542-3p
- hsa-miR-5699-5p
- hsa-miR-5700
- hsa-miR-636
- hsa-miR-6512-3p
- hsa-miR-6513-5p
- hsa-miR-661
- hsa-miR-6720-5p
- hsa-miR-6731-5p
- hsa-miR-6736-5p
- hsa-miR-6742-3p
- hsa-miR-6746-5p
- hsa-miR-6771-3p
- hsa-miR-6771-5p
- hsa-miR-6776-5p
- hsa-miR-6779-5p
- hsa-miR-6780a-5p
- hsa-miR-6788-5p
- hsa-miR-6807-3p
- hsa-miR-6808-5p
- hsa-miR-6840-3p
- hsa-miR-6849-3p
- hsa-miR-6867-5p
- hsa-miR-6878-5p
- hsa-miR-6893-5p
- hsa-miR-766-3p
- hsa-miR-7703
- hsa-miR-7846-3p
- hsa-miR-8085
- hsa-miR-877-3p
- hsa-miR-887-5p
- hsa-miR-92a-3p
- hsa-miR-92b-3p
- hsa-miR-940

microRNA set: mitochondrial potassium ion transmembrane transport (GO:0140141)
